FBF1 (Homo sapiens): relations recorded in curated interaction databases

FBF1 interacts with ABI3 (IntAct/BioGRID) [PMID 25416956]; ABLIM1 (IntAct/BioGRID) [PMID 26638075]; ACADSB (IntAct/BioGRID) [PMID 26638075]; ACCS (IntAct/BioGRID) [PMID 16189514, 31515488]; ADSL (IntAct/BioGRID) [PMID 26638075]; AGK (IntAct/BioGRID) [PMID 26638075]; ANKRD28 (IntAct/BioGRID) [PMID 24255178]; APP (BioGRID) [PMID 21832049]; BCAS3 (IntAct/BioGRID) [PMID 26638075]; BCAS4 (BioGRID) [PMID 26638075]; BLZF1 (IntAct/BioGRID) [PMID 25416956]; CALCOCO2 (IntAct/BioGRID) [PMID 16189514, 25416956]; CAND1 (IntAct/BioGRID) [PMID 21145461]; CARHSP1 (IntAct/BioGRID) [PMID 26638075]; CBL (IntAct/BioGRID) [PMID 26638075]; CC2D1A (IntAct/BioGRID) [PMID 26638075]; CCDC102B (IntAct/BioGRID) [PMID 25416956]; CCDC85B (BioGRID) [PMID 16189514]; CCDC85C (IntAct/BioGRID) [PMID 26638075]; CCNB1 (IntAct/BioGRID) [PMID 26638075]; CEP128 (IntAct/BioGRID) [PMID 26638075]; CEP131 (IntAct/BioGRID) [PMID 26638075]; CEP135 (BioGRID) [PMID 34079125]; CEP170 (IntAct/BioGRID) [PMID 26638075]; CEP192 (IntAct/BioGRID) [PMID 26638075].
FBF1 interacts with CEP55 (IntAct/BioGRID) [PMID 25416956]; CEP63 (IntAct/BioGRID) [PMID 25416956]; CEP85 (IntAct/BioGRID) [PMID 26638075]; CINP (IntAct/BioGRID) [PMID 25416956, 31515488]; CLEC4E (BioGRID) [PMID 34709727]; CLK1 (BioGRID) [PMID 26167880]; CLTC (IntAct/BioGRID) [PMID 26638075]; CPVL (IntAct/BioGRID) [PMID 26638075]; CSPP1 (IntAct/BioGRID) [PMID 26638075]; CTBP1 (IntAct/BioGRID) [PMID 26638075]; CTSB (IntAct/BioGRID) [PMID 26638075]; CUL1 (IntAct/BioGRID) [PMID 21145461]; CUL2 (IntAct/BioGRID) [PMID 21145461]; CUL3 (IntAct/BioGRID) [PMID 21145461]; CUL4B (IntAct/BioGRID) [PMID 21145461]; DCUN1D1 (IntAct/BioGRID) [PMID 21145461]; DEUP1 (IntAct/BioGRID) [PMID 25416956]; DGCR6 (BioGRID) [PMID 24722188]; DNM2 (IntAct/BioGRID) [PMID 26638075]; DNMBP (IntAct/BioGRID) [PMID 26638075]; EIF4ENIF1 (IntAct/BioGRID) [PMID 26638075]; ENTR1 (IntAct/BioGRID) [PMID 26638075]; ERC1 (IntAct/BioGRID) [PMID 26638075]; FAS (BioGRID) [PMID 10978533]; FBXL12 (IntAct/BioGRID) [PMID 29892012].
FBF1 interacts with FKBP15 (IntAct/BioGRID) [PMID 26638075]; FLOT1 (IntAct/BioGRID) [PMID 26638075]; GARS1 (IntAct/BioGRID) [PMID 26638075]; GATA1 (IntAct/BioGRID) [PMID 25416956]; GCC1 (IntAct/BioGRID) [PMID 16189514, 26638075]; GOLGA2 (IntAct/BioGRID) [PMID 25416956]; GPATCH1 (IntAct/BioGRID) [PMID 26638075]; GRB2 (IntAct/BioGRID) [PMID 26638075]; HAUS3 (IntAct/BioGRID) [PMID 26638075]; HAUS6 (IntAct/BioGRID) [PMID 26638075]; HAUS8 (IntAct/BioGRID) [PMID 26638075]; HIF1AN (IntAct/BioGRID) [PMID 16189514, 26972000, 28514442, 33961781]; HK1 (IntAct/BioGRID) [PMID 26638075]; HYOU1 (IntAct/BioGRID) [PMID 26638075]; IFT20 (BioGRID) [PMID 16189514]; IFT74 (IntAct/BioGRID) [PMID 26638075]; IFT81 (IntAct/BioGRID) [PMID 26638075]; IGF2BP2 (IntAct/BioGRID) [PMID 26638075]; IKZF3 (IntAct/BioGRID) [PMID 25416956]; ITSN2 (IntAct/BioGRID) [PMID 26638075]; KRT13 (IntAct/BioGRID) [PMID 25416956]; KRT31 (IntAct/BioGRID) [PMID 25416956]; KRT40 (IntAct/BioGRID) [PMID 25416956]; LASP1 (IntAct/BioGRID) [PMID 26638075]; LZTS2 (IntAct/BioGRID) [PMID 25416956, 26638075].
FBF1 interacts with MAP3K5 (IntAct/BioGRID) [PMID 30021884]; MEOX2 (IntAct/BioGRID) [PMID 25416956]; MGST3 (IntAct/BioGRID) [PMID 26638075]; MID2 (IntAct/BioGRID) [PMID 25416956]; MIPOL1 (IntAct/BioGRID) [PMID 25416956]; MYCBPAP (IntAct/BioGRID) [PMID 26638075]; NEDD1 (IntAct/BioGRID) [PMID 26638075]; NMT1 (IntAct/BioGRID) [PMID 26638075]; NNT (IntAct/BioGRID) [PMID 26638075]; NR3C1 (BioGRID) [PMID 31182584]; NRBF2 (IntAct/BioGRID) [PMID 26638075]; NT5C2 (IntAct/BioGRID) [PMID 26638075]; OFD1 (IntAct/BioGRID) [PMID 26638075]; PCM1 (IntAct/BioGRID) [PMID 26638075]; PDIA3 (IntAct/BioGRID) [PMID 26638075]; PEA15 (IntAct/BioGRID) [PMID 26638075]; PICK1 (BioGRID) [PMID 33961781]; PLK1 (IntAct/BioGRID) [PMID 26638075]; PNMA1 (IntAct/BioGRID) [PMID 25416956]; PRKACA (IntAct/BioGRID) [PMID 26638075]; PRKRA (IntAct/BioGRID) [PMID 26638075]; PSMD7 (IntAct/BioGRID) [PMID 26638075]; RAB2A (IntAct/BioGRID) [PMID 26638075]; RAB7A (IntAct/BioGRID) [PMID 26638075]; RAC1 (BioGRID) [PMID 31871319].
FBF1 interacts with RBM14 (IntAct/BioGRID) [PMID 26638075]; RBPMS (IntAct/BioGRID) [PMID 25416956]; RET (BioGRID) [PMID 26638075]; RHOC (BioGRID) [PMID 31871319]; RHOXF2 (BioGRID) [PMID 16189514]; S100A2 (BioGRID) [PMID 33961781]; SCFD1 (IntAct/BioGRID) [PMID 26638075]; SCLT1 (IntAct/BioGRID) [PMID 26638075]; SCRIB (IntAct/BioGRID) [PMID 26638075]; SDHC (IntAct/BioGRID) [PMID 26638075]; SEC24B (IntAct/BioGRID) [PMID 26638075]; SIRT2 (IntAct/BioGRID) [PMID 26638075]; SNX9 (IntAct/BioGRID) [PMID 26638075]; SORBS1 (IntAct/BioGRID) [PMID 26638075]; SPTBN5 (IntAct/BioGRID) [PMID 26638075]; SRSF2 (IntAct/BioGRID) [PMID 26638075]; SSX2IP (IntAct/BioGRID) [PMID 25416956, 26638075]; STAM (IntAct/BioGRID) [PMID 26638075]; STAM2 (IntAct/BioGRID) [PMID 26638075]; STT3B (IntAct/BioGRID) [PMID 26638075]; SUMO1 (IntAct/BioGRID) [PMID 25416956]; SYNE3 (BioGRID) [PMID 34079125]; TADA2A (IntAct/BioGRID) [PMID 25416956]; TAF1 (BioGRID) [PMID 31753913]; TASOR2 (IntAct/BioGRID) [PMID 25416956].
FBF1 interacts with TCEA2 (BioGRID) [PMID 16169070]; TEX11 (IntAct/BioGRID) [PMID 25416956]; TIMM23B (IntAct/BioGRID) [PMID 26638075]; TJP1 (IntAct/BioGRID) [PMID 26638075]; TJP2 (IntAct/BioGRID) [PMID 26638075]; TLE5 (IntAct/BioGRID) [PMID 25416956]; TMCC2 (IntAct/BioGRID) [PMID 25416956]; TMEM256 (IntAct/BioGRID) [PMID 26638075]; TMPRSS11B (BioGRID) [PMID 34709727]; TNIP1 (IntAct/BioGRID) [PMID 26638075]; TNRC6A (BioGRID) [PMID 29395067]; TNRC6B (IntAct/BioGRID) [PMID 26638075]; TP53BP2 (IntAct/BioGRID) [PMID 26638075]; TRAF1 (IntAct/BioGRID) [PMID 21516116, 25416956]; TRAF2 (BioGRID) [PMID 16189514]; TRIM23 (IntAct/BioGRID) [PMID 25416956]; TRIM26 (IntAct/BioGRID) [PMID 26638075]; TRIM27 (IntAct/BioGRID) [PMID 16189514, 25416956]; TRIM29 (BioGRID) [PMID 16189514]; TRIM54 (IntAct/BioGRID) [PMID 25416956]; TSC1 (IntAct/BioGRID) [PMID 21653829]; TSFM (IntAct/BioGRID) [PMID 26638075]; TSGA10 (IntAct/BioGRID) [PMID 25416956]; TTC32 (IntAct/BioGRID) [PMID 25416956]; TTLL12 (IntAct/BioGRID) [PMID 26638075].
FBF1 interacts with TUBGCP4 (IntAct/BioGRID) [PMID 16189514, 19060904]; TXLNA (IntAct/BioGRID) [PMID 26638075]; TXLNG (IntAct/BioGRID) [PMID 26638075]; UNC45A (IntAct/BioGRID) [PMID 26638075]; USHBP1 (IntAct/BioGRID) [PMID 16189514, 25416956]; USP7 (BioGRID) [PMID 25925205]; VCL (IntAct/BioGRID) [PMID 26638075]; VCP (BioGRID) [PMID 23443559]; VPS37B (IntAct/BioGRID) [PMID 25416956]; WASHC2A (IntAct/BioGRID) [PMID 26638075]; WDR83 (IntAct/BioGRID) [PMID 26638075]; YARS2 (IntAct/BioGRID) [PMID 26638075].